Organism: Homo sapiens
Source: Orphanet rare diseases and associated genes

Associated genes (1):
- TP53 (tumor protein p53): major susceptibility factor, PMID:32747829

Further genes annotated to more specific terms (4):
- MYSM1 (Myb like, SWIRM and MPN domains 1)
- RPS14 (ribosomal protein S14)
- SF3B1 (splicing factor 3b subunit 1)
- TET2 (tet methylcytosine dioxygenase 2)

Disease: Myelodysplastic syndrome
A group of myeloid hemopathies characterized by blood cytopenias, marrow dysplasia and a high risk of progression to acute myeloid leukemia (AML).
Identifier: ORPHA:52688
Parent terms: is a Myeloid hemopathy
Child terms with annotated genes: Acquired idiopathic sideroblastic anemia (2); Refractory cytopenia with multilineage dysplasia (2); Myelodysplastic neoplasm with increased blasts (1); Myelodysplastic syndrome associated with isolated del(5q) chromosome abnormality (1)
